Organism: Saccharomyces cerevisiae S288C
Source: Saccharomyces Genome Database phenotype annotations

Genes whose perturbation gives this phenotype (21):
- GCN4 (amino acid starvation-responsive transcription factor GCN4): null, competitive growth, increased generation time in the null mutant relative to wt; restored to wt by supplementation with  PMID:33468481
- RPR2 (ribonuclease P protein subunit RPR2): null, competitive growth, increased generation time in the null mutant relative to wt; restored to wt by supplementation with  PMID:33468481
- SOD2 (superoxide dismutase SOD2): null, competitive growth, increased generation time in the null mutant relative to wt; restored to wt by supplementation with  PMID:33468481
- YPT6 (Rab family GTPase YPT6): null, competitive growth, increased generation time in the null mutant relative to wt; restored to wt by supplementation with  PMID:33468481
- SOD1 (superoxide dismutase SOD1): null, competitive growth, increased generation time in the null mutant relative to wt; restored to wt by supplementation with  PMID:33468481
- DAL81 (Dal81p): null, competitive growth, increased generation time in the null mutant relative to wt; restored to wt by supplementation with  PMID:33468481
- SNC2 (SNAP receptor SNC2): null, competitive growth, increased generation time in the null mutant relative to wt; restored to wt by supplementation with  PMID:33468481
- TRP1 (phosphoribosylanthranilate isomerase TRP1): null, classical genetics, increased generation time in the null mutant relative to wt; restored to wt by supplementation with  PMID:33468481; null, competitive growth, increased generation time in the null mutant relative to wt; restored to wt by supplementation with  PMID:33468481
- ERG2 (C-8 sterol isomerase ERG2): null, competitive growth, increased generation time in the null mutant relative to wt; restored to wt by supplementation with  PMID:33468481
- ZAP1 (Zap1p): null, competitive growth, increased generation time in the null mutant relative to wt; restored to wt by supplementation with  PMID:33468481
- CIN8 (kinesin motor protein CIN8): null, competitive growth, increased generation time in the null mutant relative to wt; restored to wt by supplementation with  PMID:33468481
- ARO3 (3-deoxy-7-phosphoheptulonate synthase ARO3): null, competitive growth, increased generation time in the null mutant relative to wt; restored to wt by supplementation with  PMID:33468481
- AIM29 (Aim29p): null, competitive growth, increased generation time in the null mutant relative to wt; restored to wt by supplementation with  PMID:33468481
- BUB3 (Bub3p): null, competitive growth, increased generation time in the null mutant relative to wt; restored to wt by supplementation with  PMID:33468481
- VPS61 (Dubious open reading frame; unlikely to encode a functional protein, based on available experimental and comparative sequence data; not conserved in closely related Saccharomyces species; 4% of ORF overlaps the verified gene RGP1; deletion causes a vacuolar protein sorting defect): null, competitive growth, increased generation time in the null mutant relative to wt; restored to wt by supplementation with  PMID:33468481
- GLY1 (threonine aldolase GLY1): null, competitive growth, increased generation time in the null mutant relative to wt; restored to wt by supplementation with  PMID:33468481
- BUB1 (protein kinase BUB1): null, competitive growth, increased generation time in the null mutant relative to wt; restored to wt by supplementation with  PMID:33468481
- GRR1 (SCF ubiquitin ligase complex subunit GRR1): null, competitive growth, increased generation time in the null mutant relative to wt; restored to wt by supplementation with  PMID:33468481
- VPS63 (Vps63p): null, competitive growth, increased generation time in the null mutant relative to wt; restored to wt by supplementation with  PMID:33468481
- RIC1 (Ric1p): null, competitive growth, increased generation time in the null mutant relative to wt; restored to wt by supplementation with  PMID:33468481
- ARO7 (chorismate mutase ARO7): null, competitive growth, increased generation time in the null mutant relative to wt; restored to wt by supplementation with  PMID:33468481

Phenotype: resistance to chemicals: decreased (ethylzingerone)
Parent terms: is a resistance to chemicals: decreased
